Set: TG(22:4(7Z,10Z,13Z,16Z)/20:4(5Z,8Z,11Z,14Z)/20:4(8Z,11Z,14Z,17Z))
Species: Homo sapiens
Database: Harmonizome dataset HMDB Metabolites of Enzymes
Link: http://www.hmdb.ca/metabolites/HMDB54815
Set type: metabolite
Association: protein-metabolite associations by manual literature curation
Measurement: association by literature curation

Genes (34):
MGLL, APOE, PNLIPRP1, LIPF, PNPLA4, MOGAT3, P4HB, MTTP, APOA5, LIPE, PNLIP, MOGAT1, CPT2, APOA1, LIPG, APOA4, CETP, MOGAT2, APOB, CD36, DGAT2, LIPC, PNLIPRP2, CPT1A, SLC27A1,
CEL, LIPA, DGAT1, CES1, LPL, CPT1B, PLB1, PNPLA3, APOC3
